Relations of Homo sapiens KANSL2 in curated interaction databases, through Pathway Commons

KANSL2 interacts with APEX1 (BioGRID) [PMID 28986522]; APP (BioGRID) [PMID 21832049]; ASH2L (BioGRID) [PMID 24981860]; ATN1 (BioGRID) [PMID 24981860]; BUB3 (BioGRID) [PMID 24981860]; CDC5L (IntAct) [PMID 31413325]; CEP63 (IntAct) [PMID 31413325]; CSRNP1 (BioGRID) [PMID 33961781]; CXXC1 (BioGRID) [PMID 24981860]; DCLRE1B (IntAct/BioGRID) [PMID 26496610]; DPY30 (BioGRID) [PMID 24981860]; DVL2 (BioGRID) [PMID 36398662]; ELF1 (IntAct/BioGRID) [PMID 35140242]; ELF2 (IntAct/BioGRID) [PMID 35140242]; ELF4 (IntAct/BioGRID) [PMID 35140242]; FERMT3 (IntAct/BioGRID) [PMID 26496610]; FOXK2 (IntAct/BioGRID) [PMID 25609649]; GPBP1L1 (IntAct/BioGRID) [PMID 28514442, 33961781]; GPR156 (IntAct/BioGRID) [PMID 28514442, 33961781]; H4C1 (BioGRID) [PMID 30804502]; H4C11 (BioGRID) [PMID 30804502]; H4C12 (BioGRID) [PMID 30804502]; H4C13 (BioGRID) [PMID 30804502]; H4C14 (BioGRID) [PMID 30804502]; H4C15 (BioGRID) [PMID 30804502].
KANSL2 interacts with H4C16 (BioGRID) [PMID 30804502]; H4C2 (BioGRID) [PMID 30804502]; H4C3 (BioGRID) [PMID 30804502]; H4C4 (BioGRID) [PMID 30804502]; H4C5 (BioGRID) [PMID 30804502]; H4C6 (BioGRID) [PMID 30804502]; H4C8 (BioGRID) [PMID 30804502]; H4C9 (BioGRID) [PMID 30804502]; HCFC1 (BioGRID) [PMID 24981860]; HCFC2 (BioGRID) [PMID 24981860]; HNF4A (IntAct/BioGRID) [PMID 35140242]; IKBKG (BioGRID) [PMID 21988832]; INO80E (BioGRID) [PMID 33961781]; INSYN1 (BioGRID) [PMID 33961781]; KANSL1 (IntAct/BioGRID) [PMID 24788516, 24981860, 28514442, 33961781]; KANSL3 (BioGRID) [PMID 24981860, 33961781]; KAT14 (BioGRID) [PMID 24981860]; KAT8 (BioGRID) [PMID 24981860]; KDM6A (BioGRID) [PMID 24981860]; KMT2A (BioGRID) [PMID 24981860]; KMT2B (BioGRID) [PMID 24981860]; L3MBTL2 (BioGRID) [PMID 24981860]; MBIP (BioGRID) [PMID 24981860]; MCC (BioGRID) [PMID 33961781]; MCRS1 (BIND/BioGRID) [PMID 15604093, 24981860].
KANSL2 interacts with MDC1 (IntAct/BioGRID) [PMID 29656893]; MEN1 (BioGRID) [PMID 24981860]; MYC (IntAct/BioGRID) [PMID 35140242]; NECAB1 (IntAct/BioGRID) [PMID 28514442, 33961781]; NFIX (IntAct/BioGRID) [PMID 35140242]; NFYC (IntAct/BioGRID) [PMID 35140242]; OGT (IntAct/BioGRID) [PMID 27705803]; PCGF6 (BioGRID) [PMID 24981860]; PHF20 (IntAct/BioGRID) [PMID 24981860, 28514442, 33961781]; PHF20L1 (BioGRID) [PMID 24981860, 33961781]; PNMA2 (BioGRID) [PMID 33961781]; PPIL2 (IntAct/BioGRID) [PMID 26496610]; RBBP5 (BioGRID) [PMID 24981860]; RERE (BioGRID) [PMID 24981860]; RPL37A (BioGRID) [PMID 24981860]; SETD1A (BioGRID) [PMID 24981860]; SETD1B (BioGRID) [PMID 24981860]; SGF29 (BioGRID) [PMID 24981860]; TADA3 (BioGRID) [PMID 24981860]; TNIK (IntAct) [PMID 31413325]; TRIM25 (BioGRID) [PMID 29117863]; TRIM44 (IntAct/BioGRID) [PMID 28514442, 33961781]; TSC1 (IntAct/BioGRID) [PMID 21653829]; TTC3 (IntAct) [PMID 35914814]; TULP3 (IntAct/BioGRID) [PMID 28514442, 33961781].
KANSL2 interacts with UBE2O (BioGRID) [PMID 34921745]; WDR5 (IntAct/BioGRID) [PMID 24788516, 24981860, 27705803]; YEATS2 (BioGRID) [PMID 24981860]; YY1 (IntAct/BioGRID) [PMID 35140242]; ZCCHC10 (BioGRID) [PMID 33961781]; ZNF608 (BioGRID) [PMID 24981860]; ZNF609 (BioGRID) [PMID 24981860]; ZZZ3 (BioGRID) [PMID 24981860].
KANSL2 is in a complex with HCFC1 (IntAct/CORUM) [PMID 14681455, 20018852, 24244196, 24788516, 25971333]; KANSL1 (IntAct/CORUM) [PMID 14681455, 20018852, 24244196, 24788516, 25971333]; KANSL3 (IntAct/CORUM) [PMID 14681455, 20018852, 24244196, 24788516, 25971333]; KAT8 (IntAct/CORUM) [PMID 14681455, 20018852, 24244196, 24788516, 25971333]; MCRS1 (IntAct/CORUM) [PMID 14681455, 20018852, 24244196, 24788516, 25971333]; OGT (IntAct/CORUM) [PMID 14681455, 20018852, 24244196, 24788516, 25971333]; PHF20 (IntAct/CORUM) [PMID 14681455, 20018852, 24244196, 24788516, 25971333]; WDR5 (IntAct/CORUM) [PMID 14681455, 20018852, 24244196, 24788516, 25971333].